# sphingolipid mediated signaling pathway

Organism: Mus musculus
Source: Gene Ontology annotations
Aspect: biological process
Evidence codes: IDA direct assay

The series of molecular signals mediated by a sphingolipid.

Genes annotated directly (2):
- Smpd3 (sphingomyelin phosphodiesterase 3, neutral): acts upstream of or within, IDA PMID:23651497
- Sphk1 (sphingosine kinase 1): acts upstream of or within, IDA PMID:23651497

Further genes annotated to more specific terms (16):
Akt1, Cd69, Ezr, Gpr3, Gpr6, Mfsd2b, Pik3cb, Pik3cg, Rac1, S1pr1, S1pr2, S1pr3, S1pr4, S1pr5, Sphk2, Spns2

Identifier: GO:0090520
Synonyms: sphingolipid mediated signal transduction; sphingolipid-mediated signaling pathway
Parent terms: is a signal transduction
Child terms with annotated genes: sphingosine-1-phosphate receptor signaling pathway (17)
